# trichohepatoenteric syndrome 1

Organism: Saccharomyces cerevisiae S288C
Source: Alliance of Genome Resources disease annotations
Evidence codes: IEA electronic annotation; ISS sequence or structural similarity

A trichohepatoenteric syndrome that has material basis in homozygous or compound heterozygous mutation in the TTC37 gene on chromosome 5q15.

Associated genes (1):
- SKI3 (SKI complex subunit tetratricopeptide repeat protein SKI3): implicated via orthology, IEA based on SKIC3 (Hsa) | implicated, ISS based on SKIC3 (Hsa) PMID:29383842

Identifier: DOID:0111415
Synonyms: SKIC3-RELATED CONDITION; THES1; TTC37-RELATED DISORDERS
Parent terms: is a trichohepatoenteric syndrome
